# PMC8500868-401 2021 2354 MOESM5 ESM.xlsx-GEP PATZ1-Gene Symbol PATZ1

Organism: Homo sapiens
Source: Enrichr library Rummagene transcription factors
Set type: gene sets mined from supplementary tables of open-access papers
Resource: https://rummagene.com/

Genes (602):
ABCA8, ABHD12, ABR, ACER1, ACOT7, ACVR1C, ACVRL1, ADAMTS2, ADAMTS5, ADAMTSL2, ADD2, ADGRA2, ADGRB1, AGPAT2, AGTR2, AHDC1, AIF1L, AJUBA, AKAP14, ALDH9A1, ALG2, ALPK1, ALX4, ANAPC16, ANGPTL6,
ANKEF1, ANKK1, ANKS4B, APBA2, APC2, APOBEC2, ARHGAP28, ARHGAP29, ARHGEF2, ARHGEF4, ARL1, ARL15, ARL4C, ARL4D, ARMC9, ART4, ASAP3, ASB9, ASIC4, ASPA, ASPG, ASTN2, ATP4B, ATP8B1, ATPAF1,
AXIN2, B3GAT1, BANF2, BANK1, BBS4, BCAN, BCAT1, BICC1, BLVRA, BMP4, BMP8A, BMP8B, BOC, C1QTNF7, C6, CACNB1, CACNG7, CADM3, CADM4, CALB1, CAMK2N1, CAPN5, CAPN6, CARD6, CASP12,
CASP4, CASP5, CCDC141, CCKAR, CCL21, CCPG1, CD34, CD55, CD79B, CDC34, CDC42EP1, CDH15, CDH23, CDH7, CDS1, CDX1, CEND1, CEP126, CETN2, CFH, CFHR3, CFHR4, CHD3, CHD5, CHDH,
CHRND, CHST11, CILP2, CLCA1, CLCA2, CLCN5, CLEC3B, CLIC3, CLN5, CLYBL, CNTFR, COL14A1, COL22A1, COL26A1, COL9A2, COL9A3, COMP, CPA3, CRIP1, CRIP2, CRLF1, CRMP1, CST7, CXXC5, CYB5D1,
CYGB, CYP39A1, CYP4B1, DBX1, DCAF12L1, DCAF12L2, DCAF5, DDR1, DEFB124, DENND6B, DGAT1, DIAPH2, DIO3, DIPK1C, DIRAS1, DKK2, DLX3, DMBX1, DMKN, DMTN, DNAAF10, DNAAF11, DNAAF3, DNAAF4, DNAH12,
DNAH6, DNAI3, DNAL1, DOC2B, DOK5, DPF1, DPT, DPYSL3, DPYSL5, DRAXIN, DRC12, DRC7, DRP2, DTWD1, DYNC2LI1, EBAG9, EBF4, ECEL1, EDA, EDA2R, EFCAB11, EFNA5, EGFL6, EGFL7, ELAVL3,
ELK3, ELN, EMCN, ENDOU, ENO1, ENPP1, ENPP3, ENTPD8, EPHA2, EPHA6, EPYC, ERF, ERP27, ESR1, EXT1, F11R, F2RL2, FABP7, FADS2, FADS3, FAIM2, FAM117A, FAM131B, FAM227B, FAM81B,
FAT4, FAXC, FBLN1, FBXO17, FBXO33, FGF10, FGF17, FGF18, FGF19, FGF3, FGF7, FIBCD1, FJX1, FLNC, FMO1, FRZB, FSD1, FSIP1, FUT7, FXYD6, FXYD6P3, FYN, GAB2, GAB4, GABRG3,
GALNTL6, GALR1, GAP43, GAREM2, GATA2, GATA6, GBP4, GBP7, GBX1, GDF5, GFI1B, GGT7, GHR, GHRHR, GNAS, GOLPH3L, GPC1, GPC2, GPSM1, GPX5, GRHL2, GRIK3, GSE1, GZMM, HES3,
HGD, HHAT, HIP1, HMGA1, HMGCLL1, HPGD, HSPA4L, IFFO2, IFT57, IFT74, IGDCC3, IGF2, IGF2BP2, IGFL2, IGFL3, IGFL4, IL11RA, IL13RA2, IL17A, IL36A, IL7, INPP4B, INS, IQANK1, IQUB,
IRF6, ISCU, ITIH5, ITPRIPL1, KCNF1, KCNG2, KCNH2, KCNIP1, KCNK5, KCNK6, KERA, KHDC1, KHDC1L, KIAA1549L, KIF26A, KIF3C, KIFAP3, KISS1R, KLK1, KRT23, KRT5, KRT6A, KRT6B, KRT6C, KRT71,
LAPTM4A, LARGE2, LARP6, LCA5L, LCN15, LCN8, LDLRAD3, LEPR, LGALS2, LGI2, LGR6, LHFPL3, LIMD2, LINGO2, LIPC, LITAF, LMNA, LOXL4, LRRC28, LRRC4B, LRRC75B, LRRC9, LRRIQ1, LSP1, LTC4S,
LYPD6B, MACROD1, MAD2L2, MAK, MAPK11, MARCKSL1, MARVELD2, MC2R, MC4R, MDH1B, MEIS3, MEIS3P1, MEIS3P2, MFAP4, MGAT3, MIDN, MINAR2, MKX, MMAA, MME, MMP27, MN1, MPPED1, MPZL3, MRGPRX2,
MRGPRX3, MUC4, MUC6, MYCBP, MYH6, MYL1, MYL11, MYMK, MYO5C, MYO9B, MYOM3, NANOS3, NCAM1, NECTIN1, NEK11, NEO1, NET1, NEUROG2, NFATC1, NFATC4, NFIX, NHERF4, NHLRC4, NKX2-2, NOL3,
NOTUM, NPTX1, NPTXR, NPVF, NPY2R, NRK, NTN1, NUCB2, NXN, NXPH4, NYNRIN, OBP2A, OBP2B, ODAD2, OMD, OR11H7, OR2T29, OR2T4, OR2T5, OR2T6, OTOR, P2RY6, PABPN1L, PATZ1, PAX2,
PAX6, PAX7, PC, PCBP4, PDCD4, PDE10A, PDE1A, PDGFRB, PDXK, PEX19, PEX2, PFKFB3, PGBD5, PGR, PHACTR2, PHC2, PHF19, PHLDB1, PHLPP1, PIGB, PITPNA, PKHD1, PLA2G1B, PLA2G4F, PLAGL1,
PLCG2, PLEKHO1, PLSCR4, PLXNB2, PMM1, PNMT, PPAN, PPAN-P2RY11, PPIC, PPP1R14C, PPT2, PRDM16, PRIMA1, PRKG1, PROKR1, PRSS56, PSPN, PTCHD1, PTCHD4, PTEN, PTGER1, PTGER3, PTGFR, PTHLH, PTPN7,
PWWP2B, RAB28, RAMP1, RARA, RASA3, RASSF2, RBM24, RDH5, RECK, REM1, RERG, RFPL4B, RGS21, RHBDL3, RNASE13, RNF157, RNF170, RNF220, RNF43, RPH3AL, RSPO1, RSPO2, RSPO4, RTKN, RTL1,
RTL3, SACK1H, SAV1, SCGB1C1, SCGB1C2, SCN4A, SCRN1, SCRT2, SCX, SEC14L2, SELENON, SERPINA9, SERPINB13, SERPINE2, SERPINI1, SFRP5, SH3BP2, SHB, SHISA3, SHISA4, SLC16A4, SLC17A1, SLC17A3, SLC25A30, SLC26A7,
SLC29A4, SLC35F1, SLC38A4, SLC52A1, SLC52A2, SLC7A3, SLFN11, SLFN13, SLIT3, SLITRK6, SMCO3, SMR3A, SMR3B, SNX7, SOX2, SOX21, SPAG17, SPATA18, SPEF2, SPINK5, SPSB4, SPTLC3, SRPRB, SSC5D, STAT6,
STMND1, SUCLG2, SYT10, SYT12, SYT17, SYT6, SYT8, TAGLN3, TBX22, TBX3, TEX9, TGFB3, TGIF2, TH, THOC5, TIMP4, TINCR, TLE2, TM6SF2, TMEM121B, TMEM135, TMEM181, TMEM245, TMEM254, TMEM255A,
TMEM67, TMEM92, TNFRSF10A, TNFRSF10B, TNFRSF10C, TNFRSF10D, TNFRSF1B, TNNI2, TNNT3, TPPP2, TRABD2B, TRIM46, TRIM55, TRNP1, TSPAN8, TTC29, TUBB2B, TUBB3, TWIST1, TWIST2, TYRO3, UBAC2, UBL4A, UGT2B10, UGT2B11,
UGT2B15, UGT2B17, UGT2B28, UGT2B4, UGT2B7, UGT3A1, UGT3A2, UNC45B, USP53, UTF1, VDR, VEGFC, WDR72, WNT11, WWP1, YPEL5, ZC2HC1B, ZFPM1, ZIC2, ZIC5, ZMAT4, ZMYND12, ZNF136, ZNF333, ZNF423,
ZNF503, ZPLD1

Study: PMC8500868
